STT3A-CDG
Homo sapiens, Orphanet rare diseases and associated genes

STT3A-CDG is a form of congenital disorders of N-linked glycosylation characterized by developmental delay, intellectual disability, failure to thrive, hypotonia and seizures. STT3A-CDG is caused by mutations in the gene STT3A (11q23.3).

Identifier: ORPHA:370921
Parent terms: is a Disorder of protein N-glycosylation; is a Congenital disorder of glycosylation with epilepsy as a major feature; is a Rare syndromic intellectual disability without multiple congenital anomalies/dysmorphic syndrome

Associated genes (1):
- STT3A (STT3 oligosaccharyltransferase complex catalytic subunit A): disease-causing germline mutation(s), PMID:23842455
